Organism: Homo sapiens
Source: DSigDB
Evidence: PubChem bioassay activity

Targets (4):
- ALDH1A1 (aldehyde dehydrogenase 1 family member A1): Potency 1.122 uM
- CYP2C19 (cytochrome P450 family 2 subfamily C member 19): Potency 25.1189 uM
- CYP3A4 (cytochrome P450 family 3 subfamily A member 4): Potency 1.0 uM
- CYP1A2 (cytochrome P450 family 1 subfamily A member 2)

Compound: monastrol
